# PMC8542801-Data Sheet 1.DOCX-2-DN Irisin Upregulated

Organism: Homo sapiens
Source: Enrichr library Rummagene signatures
Set type: gene sets mined from supplementary tables of open-access papers
Resource: https://rummagene.com/

Labelled down (61):
- ADCY4 (adenylate cyclase 4)
- ANKRD1 (ankyrin repeat domain 1)
- BIRC3 (baculoviral IAP repeat containing 3)
- CCL11 (C-C motif chemokine ligand 11)
- CCL13 (C-C motif chemokine ligand 13)
- CCL2 (C-C motif chemokine ligand 2)
- CCL8 (C-C motif chemokine ligand 8)
- CEMIP (cell migration inducing hyaluronidase 1)
- CFB (complement factor B)
- CH25H (cholesterol 25-hydroxylase)
- CLDN1 (claudin 1)
- CX3CL1 (C-X3-C motif chemokine ligand 1)
- CXCL1 (C-X-C motif chemokine ligand 1)
- CXCL2 (C-X-C motif chemokine ligand 2)
- CXCL3 (C-X-C motif chemokine ligand 3)
- CXCL5 (C-X-C motif chemokine ligand 5)
- CXCL6 (C-X-C motif chemokine ligand 6)
- CYP7B1 (cytochrome P450 family 7 subfamily B member 1)
- DRAM1 (DNA damage regulated autophagy modulator 1)
- ELOVL2 (ELOVL fatty acid elongase 2)
- FNDC1 (fibronectin type III domain containing 1)
- HCK (HCK proto-oncogene, Src family tyrosine kinase)
- ICAM1 (intercellular adhesion molecule 1)
- IL34 (interleukin 34)
- IL6 (interleukin 6)
- IL7R (interleukin 7 receptor)
- ITGB2 (integrin subunit beta 2)
- JUNB (JunB proto-oncogene, AP-1 transcription factor subunit)
- KCNJ15 (potassium inwardly rectifying channel subfamily J member 15)
- KIRREL3 (kirre like nephrin family adhesion molecule 3)
- LRRC15 (leucine rich repeat containing 15)
- MT1X (metallothionein 1X)
- MT2A (metallothionein 2A)
- NFKB2 (nuclear factor kappa B subunit 2)
- NFKBIA (NFKB inhibitor alpha)
- NFKBIE (NFKB inhibitor epsilon)
- NFKBIZ (NFKB inhibitor zeta)
- NNMT (nicotinamide N-methyltransferase)
- NTNG2 (netrin G2)
- PDZK1IP1 (PDZK1 interacting protein 1)
- PODNL1 (podocan like 1)
- POU2F2 (POU class 2 homeobox 2)
- PTX3 (pentraxin 3)
- RARRES2 (retinoic acid receptor responder 2)
- RELB (RELB proto-oncogene, NF-kB subunit)
- RFLNA (refilin A)
- RGS16 (regulator of G protein signaling 16)
- SERPINE1 (serpin family E member 1)
- SERPINE2 (serpin family E member 2)
- SH3BP1 (SH3 domain binding protein 1)
- SLC12A8 (solute carrier family 12 member 8)
- SLC39A14 (solute carrier family 39 member 14)
- SLC39A8 (solute carrier family 39 member 8)
- SLC7A2 (solute carrier family 7 member 2)
- SLCO3A1 (solute carrier organic anion transporter family member 3A1)
- SOD2 (superoxide dismutase 2)
- TNFAIP2 (TNF alpha induced protein 2)
- TNFAIP3 (TNF alpha induced protein 3)
- TNFAIP6 (TNF alpha induced protein 6)
- TRPA1 (transient receptor potential cation channel subfamily A member 1)
- ZC3H12A (zinc finger CCCH-type containing 12A)

Study: PMC8542801
